MP:0000585 kinked tail
Mus musculus, Enrichr library MGI Mammalian Phenotype 2017

Set type: genes associated with a phenotype

Genes (99):
Eda, Epha1, Fgf9, Pofut1, Ror2, Pa2g4, Plvap, Nog, Dnase1l2, Ptch1, Twsg1, Brca2, Kntc1, Crkl, Sc5d, Celsr1, Sp8, Spred1, Grhl3, Dll3, Mesp2, Cask, Cyp26a1, Rpl31, Zbtb16,
Ndc1, Rps7, Acd, Fos, Prickle1, Dst, Noto, Trp53, Nsdhl, Cyld, Lmx1a, Lrp2, Tbx6, Lrp6, Apaf1, Mtf2, Sfn, Fgf3, Cdx2, Rpl38, Fzd7, Sox11, Rpl24, Cyp51, Bmp7,
Mthfr, Smurf2, Mycn, Zic3, Edaradd, Bmp2, KIAA1217, Fgfr3, Vangl2, Scube3, Traf6, Nkx3-2, Axin1, Jag2, Dlg1, Aebp1, Tfpi, Ccn3, Trip13, Sall4, Edar, Usf2, Igf2bp1, Dvl2, Mysm1,
Lfng, Pax3, Zic2, Mdfi, Npr3, Epha2, Axin2, T, Sfrp2, Dmrt2, Igf2r, Hes7, Pax1, Chst14, Tbx1, Csf1r, Tgif1, Pxdn, Brca1, Fn1, Ctnnb1, Nrarp, Surf1, Scrib
